Set: peptidase regulator activity
Species: Homo sapiens
Database: Harmonizome dataset GO Molecular Function Annotations 2015
Description: Modulates the activity of a peptidase, any enzyme that catalyzes the hydrolysis peptide bonds. (Gene Ontology, GO_0061134)
Link: http://amigo.geneontology.org/amigo/term/GO:0061134
Set type: molecular function

Genes (199):
PINK1, SERPINC1, FN1, TFPI, SERPINA11, PAPLN, TNFAIP8, PI15, RPS27L, BCL2L13, SERPINA6, NAIP, CST6, CST9, SERPINA4, SERPINB1, HMSD, EBAG9, CST2, UMODL1, TFPI2, SERPINF2, SPINK2, USP14, SERPING1,
CD27, AVP, BIRC7, WFDC8, NOD1, PTTG1, SPINT2, GPC3, SERPINB2, SPOCK1, CST8, LEF1, SERPINA9, SERPINE1, WFDC13, NOL3, PROS1, C3, SERPINB10, SPINK14, CARD16, CPAMD8, ADRM1, AGT, CST5,
SERPINH1, MAP3K5, SERPINB6, CRB2, R3HDML, CTSC, WFIKKN1, ITIH2, COL4A3, CST11, SERPINI1, UCHL5, BST2, ITIH1, OPRPN, SERPINB8, TIMP3, SERPINB11, CARD17P, VCP, SPINT4, SPINT3, SERPINB5, ITIH5, TFAP2B,
CTSH, RPS6KA3, SPINK9, ANOS1, BIRC8, FETUB, FURIN, C5, RECK, RPS6KA1, CARD8, LCN1, SERPINB4, PSMF1, TNFSF14, SPINK5, FBLN1, CSTA, SERPINA7, XIAP, APP, KNG1, COL28A1, SERPINB12, COL7A1,
TIMP4, PRDX3, BIRC6, SNCA, RENBP, SSPOP, SERPINE3, NGF, PYCARD, CAV1, SERPINF1, WFDC1, SERPINI2, CSTL1, SPINK6, WFIKKN2, CLPX, RACK1, SERPINB13, SERPINA3, DPEP1, SPOCK3, TIMP2, MMP14, PCOLCE,
HRG, CSTB, NKX3-1, SERPINA12, SPINT1, ITIH4, PSMD14, WFDC2, CST1, SERPIND1, CASP8AP2, SERPINB7, CST3, APLP2, CASP1, AHSG, PSME4, SPINK13, MAL, PI3, SPINK8, SLPI, CRIM1, CST9L, A2M,
PRDX5, ARRB1, SERPINB9, CDKN1B, BIRC5, MAPK9, VIL1, APAF1, BIRC2, SPINK4, BIRC3, SFRP2, MT3, ITIH6, WFDC10A, CARD18, SERPINA5, PSME1, NLRP12, SERPINA1, CAST, WFDC12, PCSK1N, AMBP, CST7,
PCOLCE2, WFDC3, GAS6, PEBP1, COL6A3, WFDC10B, SPINK1, LXN, TIMP1, SERPINA10, SPINK7, WFDC5, NLRC4, SPP2, NLRP1, PSME3, CD109, PI16, ITIH3, BAD, SERPINE2, SERPINB3, CST4, BEX3
